Organism: Drosophila melanogaster
Source: Gene Ontology annotations
Aspect: biological process
Evidence codes: IBA biological aspect of ancestor; IDA direct assay; IEA electronic annotation; IGI genetic interaction; IMP mutant phenotype; ISS sequence or structural similarity

Genes annotated directly (77):
- Dp (DP transcription factor): involved in, IMP PMID:17517653
- swm (second mitotic wave missing): involved in, IMP PMID:21203496
- mago (mago nashi): involved in, IMP (has input rl) PMID:24643257
- IKKepsilon (I-kappaB kinase epsilon): involved in, IEA
- ich (ichor): involved in, IMP (has input ect; has input Osi18; has input Osi19; has input flz) PMID:29309404
- MED23 (Mediator complex subunit 23): involved in, IBA
- rin (rasputin): involved in, IMP PMID:24069162
- sima (similar): involved in, IMP (happens during response to bacterium; occurs in hemocyte (sensu Arthropoda)) PMID:31609200
- Pka-C1 (Protein kinase, cAMP-dependent, catalytic subunit 1): involved in, IGI with meng (has input CrebB) PMID:29473541; IMP (has input CrebB) PMID:29473541
- IntS2 (Integrator 2): involved in, IMP PMID:31018143
- Myc (Myc): involved in, IMP (has input mir-308; has input RpS23) PMID:23336071
- Nup358 (Nucleoporin 358kD): involved in, IMP (has input Fs(2)Ket) PMID:27979731
- Arf6 (ADP ribosylation factor 6): acts upstream of, IMP (has input sens) PMID:34779478
- pros (prospero): involved in, IMP PMID:17141154
- puc (puckered): involved in, IMP (has input scaf) PMID:20379222
- ap (apterous): involved in, IMP PMID:29909983
- gcm (glial cells missing): involved in, IDA PMID:18262515
- pnt (pointed): involved in, IMP (has input erm) PMID:27151950; IDA PMID:30412049
- toy (twin of eyeless): involved in, IMP PMID:20580700
- Nipped-B (Nipped-B): involved in, IMP PMID:17909832; IGI with hh PMID:18713858
- Sf3a2 (Splicing factor 3a subunit 2): involved in, IMP (has input rl) PMID:24643257
- CG3198 (uncharacterized protein): involved in, IMP (has input rl) PMID:24643257
- asRNA:ASTR (Antisense transcript of Rga): involved in, IMP (has input Rga) PMID:26504165
- dpp (decapentaplegic): involved in, IMP (has input scaf) PMID:20530545
- oc (ocelliless): involved in, IMP PMID:20580700
- nito (spenito): involved in, IGI with Hipk PMID:25040100
- meng (meng-po): involved in, IGI with Pka-C1 (has input CrebB) PMID:29473541; IMP (has input CrebB) PMID:29473541
- Egfr (Epidermal growth factor receptor): acts upstream of, IMP (has input ato; part of epidermal growth factor receptor signaling pathway) PMID:9806926 | involved in, IMP (has input dpp; occurs in ectoderm; happens during embryo development) PMID:28628612
- MRG15 (MORF-related gene 15): involved in, IGI with ash1 PMID:29158494
- ash1 (absent, small, or homeotic discs 1): involved in, IMP PMID:29158494
- idc (identity crisis): involved in, IMP (has input PTP-ER) PMID:24643257
- vtd (verthandi): involved in, IGI with hh PMID:18713858
- bsk (basket): involved in, IMP (has input scaf) PMID:20379222
- E2f1 (E2F transcription factor 1): involved in, IMP PMID:17517653
- pan (pangolin): involved in, IMP PMID:16828735; IEA
- maca (maca): involved in, IMP PMID:34181646
- atos (atossa): involved in, IMP (has input pths; has input CG9331; has input LKRSDH) PMID:35319107
- z (zeste): involved in, IMP PMID:19578867
- MED26 (Mediator complex subunit 26): involved in, IMP PMID:24820420; IBA
- N (Notch): involved in, IMP (has input E(spl)mgamma-HLH; has input E(spl)m8-HLH; has input dpn) PMID:22357926; IMP (has input pnt) PMID:27151950; IDA PMID:29629869
- eya (eyes absent): involved in, IMP PMID:20580700
- Dref (DNA replication-related element factor): involved in, IMP PMID:19136464
- IntS8 (Integrator 8): involved in, IMP PMID:31018143
- Rae1 (Rae1): involved in, IMP PMID:21874015
- pAbp (poly(A) binding protein): involved in, IEA
- Rel (Relish): involved in, IMP PMID:19221590
- Tak1 (TGF-beta activated kinase 1): involved in, IMP (has input scaf) PMID:25737837
- Kdm4A (Lysine demethylase 4A): involved in, IMP PMID:19786080
- CG9890 (uncharacterized protein): involved in, IMP PMID:33456983
- hep (hemipterous): involved in, IMP (has input scaf) PMID:20530545; IMP (has input scaf) PMID:25737837
- CG18262 (uncharacterized protein): involved in, ISS
- spz (spatzle): acts upstream of, IMP (has input UniProtKB:C0HLZ9) PMID:34432851
- Hipk (Homeodomain interacting protein kinase): involved in, IGI with nito PMID:25040100
- CG7483 (uncharacterized protein): involved in, IMP (has input rl) PMID:24643257
- p53 (p53): involved in, IMP PMID:26996664
- Phf7 (PHD finger protein 7): involved in, IMP PMID:28588035
- pont (pontin): involved in, IMP PMID:18259215; IEA
- rho (rhomboid): involved in, IMP (has input dpp; occurs in ectoderm; happens during embryo development) PMID:28628612
- FoxL1 (Forkhead box L1): involved in, IMP (has input Sema2a) PMID:27618755
- CG4849 (uncharacterized protein): involved in, IMP (has input rl) PMID:24643257
- Dif (Dorsal-related immunity factor): involved in, IGI with Rel PMID:19221590
- smo (smoothened): acts upstream of, IMP (part of smoothened signaling pathway) PMID:35037619
- Pof (Painting of fourth): involved in, IMP PMID:17318176
- erm (earmuff): involved in, IMP (has input dpr17; has input dpr17; has input UniProtKB:Q8T603; has input NetA; has input NetB) PMID:29513217
- Cph (Chronophage): involved in, IMP PMID:36069896
- omd (oocyte maintenance defects): involved in, IMP PMID:31018143
- zld (zelda): involved in, IMP PMID:30797686
- Lim3 (Lim3): involved in, IMP PMID:29909983
- Bap60 (Brahma associated protein 60kD): involved in, IGI with brm PMID:16083904
- tj (traffic jam): involved in, IMP PMID:29909983
- FoxK (Forkhead box K): involved in, IMP PMID:25852164
- lncRNA:Irar (Insulin receptor-associated lncRNA): involved in, IMP (has input InR; part of positive regulation of insulin receptor signaling pathway; part of cellular response to starvation) PMID:34923706
- Mef2 (Myocyte enhancer factor 2): involved in, IDA (has input mir-92b) PMID:22899845
- ash2 (absent, small, or homeotic discs 2): involved in, IMP (has input Dp1; has input Prx2; occurs in larva) PMID:12626737
- aop (anterior open): involved in, IMP (has input scaf; occurs in ectoderm; happens during embryo development) PMID:28628612
- repo (reversed polarity): involved in, IDA PMID:18262515
- CG6686 (uncharacterized protein): involved in, IMP (has input rl) PMID:24643257

Further genes annotated to more specific terms (147):
CG11679, Pitslre, Uba2, RtcB, tub, Larp4B, eEF5, kay, CG46385, Arp6, dl, mTor, HP1b, PGRP-SA, tara, snoRNA:U3:9B, lark, CG7849, Herc4, Dora, Doa, Dp1, vas, Gprk2, mbf1,
SPE, EloC, Top3beta, MED25, Hrb87F, JMJD4, Pi3K92E, mop, IKKbeta, CG4325, UbcE2M, RNaseZ, grass, spz5, RpL5, Ptip, Syp, eIF4E3, Spt6, Fmr1, Tcs3, wds, gpp, Dph5, Unr,
Tab2, Ubc6, lin-28, pum, pho, CG4612, PQBP1, mxt, Sirt6, png, Tailor, PGRP-LC, wisp, esc, barc, ac, CNBP, Utx, smog, Imp, spoon, velo, ps, imd, mof,
key, psh, HemK2, Hrb27C, lola, waw, tna, CG4957, Sting, Bre1, dgrn, Sulf1, Rheb, ush, vvl, Tl, orb, Mkrn1, pnr, CG14618, CG5726, Aos1, Dro, Ntf-2, lwr,
Myd88, sphe, CG11342, Parp1, CG13124, EloB, Sumo, bol, larp, La, CG1724, Polr3A, Upf3, CG10931, Ada3, Gbp1, Jasper, brm, Tehao, DMAP1, Diap2, CG7857, Snp, Kdm3, cad,
Mekk1, orb2, senju, Cul3, aub, CG31244, tyf, CG13458, Hrb98DE, Fadd, bsf, Paip1, bru1, pll, lncRNA:marge, Mnn1, pths, Toll-7, Pli, hoip, Dredd, SLIRP1

GO term: positive regulation of gene expression
Any process that increases the frequency, rate or extent of gene expression. Gene expression is the process in which a gene's coding sequence is converted into a mature gene product (protein or RNA).
Identifier: GO:0010628
Parent terms: is a regulation of gene expression; is a positive regulation of macromolecule biosynthetic process
Regulates: positively regulates gene expression
Child terms with annotated genes: positive regulation of cytokine production (3); positive regulation of production of molecular mediator of immune response (57); negative regulation of heterochromatin formation (10); positive regulation of RNA splicing (5); positive regulation of translation (51); negative regulation of post-transcriptional gene silencing (9); negative regulation of gene silencing by regulatory ncRNA (10); positive regulation of gene expression, epigenetic (16); negative regulation of mRNA catabolic process (10); positive regulation of protein maturation (1); positive regulation of 3'-UTR-mediated mRNA stabilization (1); positive regulation of tRNA processing (1)
